nuclear positioning variant WBPhenotype:0000511
Caenorhabditis elegans, WormEnrichr library RNAi Phenotypes WormBase 2018

Set type: genes associated with a phenotype

Genes (25):
gpb-2, puf-7, amph-1, puf-9, unc-73, F52A8.1, dhc-1, puf-5, F55C7.2, gpb-1, lis-1, nud-2, clip-1, puf-6, eff-1, lmn-1, noca-1, unc-83, C26D10.7, bicd-1, unc-53, rsef-1, dlc-1, egal-1, pold-1
